# GTF2IRD2B (GTF2I repeat domain containing 2B)

Organism: Homo sapiens
Source: ChEA3 tissue library, breast
Content: genes co-expressed with the factor in samples of this tissue

Co-expressed genes (300):
GTF2IRD2, PARP6, TTLL3, GOLGA2P5, GABPB2, ECHDC2, ZNF83, CCDC159, SLC25A16, HEMK1, NPHP3, CSAD, ZMAT1, MPV17L, DRC3, NPIPA1, N4BP2L2, EP400P1, HOOK2, SPEF2, RABL2A, ZNF280D, CCDC57, BAZ2B, IFT172,
CCDC40, ZNF862, PLEKHM1P1, COQ4, GSTM2, CROCCP3, ZNF875, ANKS3, TRIM66, ARSD, C5AR2, ZFP14, HDAC6, TSC2, ZNF789, RASEF, ARSG, P2RX4, ZNF500, ENOSF1, NPIPB4, ZNF814, ELMOD3, AKAP9, ZNF506,
RP11-192H23.4, THNSL2, CLK3, SLC25A29, JMJD7-PLA2G4B, ZKSCAN1, WASH2P, CFLAR, CFAP44, CHDH, PEAK1, NKTR, GATAD1, TTC6, FCSK, KATNIP, ZNF785, SZT2, LRRC37A2, LMF1, MRI1, TMEM80, ZNF793, AGAP5, CCDC144BP,
ACSF3, INTS3, CCDC191, MDM4, EHMT1, DTX3, D2HGDH, SGSM2, HERC2P9, CARD14, TCTN1, ACAD10, SLC27A1, ZNF662, ICA1, NPIPB5, AP1G2, CROCC, AHSA2P, MCF2L, CYP3A5, MAPKAPK5, SCAND2P, GGA1, RPS6KA5,
SCAI, CHFR, CCDC24, NOPCHAP1, HSF4, NEIL1, AMY2B, TRIM56, PNPLA7, FBXO44, SDHAP1, STK36, SLC35E3, RP11-124L9.2, BBS1, IFT140, PILRB, ADAMTSL3, RP11-231C14.4, DNASE1, PGPEP1, AGO3, ZNF397, GOLGB1, CLN3,
ZNF439, POLI, RPAP2, TMC4, TSPOAP1, CATSPERG, STARD9, ZNF160, CPT1B, TRMT9B, ARHGEF38, INTU, C2orf81, PSD4, ZNF37BP, CCNL2, CCDC125, ZNF766, EZH1, ZC3H6, NUMA1, CMYA5, GIGYF1, WASH6P, RABEP2,
FAM228B, AP000347.2, GABBR1, ATP6AP1L, ASTN2, CA5B, RBM5, AP5Z1, ZNF8, TBC1D17, MTRFR, RP11-291L22.9, PATJ, RGL2, CIAO3, TMEM198B, ABHD18, UBAP1L, AVIL, ARID4B, TRIM45, SFI1, ZNF43, MYO15B, PLCXD1,
SPDYE16, SUOX, CACNA1C, BRF1, APBB3, P4HTM, BMS1P1, TRPM4, TRIM52, LRIG2, AGAP4, AMT, IKBKB, WDR13, C2orf92, AGAP6, ZNF891, CDK5RAP3, FAM193B, AC138969.4, MAN2C1, MAU2, GK5, TBCK, SEC31B,
TNRC6C, MYO1F, ZNF264, DAPK2, GCC2, HINFP, MIPOL1, GTF2IP20, ZNF605, PLA2G4B, ZNF276, EFHC1, AFG3L1P, ABCA9, ZSCAN18, WTIP, KANSL3, METTL21A, RBM6, SPPL2B, ALPK1, TNFRSF14, RP4-800G7.2, DMTF1, SYNGAP1,
HLA-DQA1, AP000347.4, FAM227A, EVL, DIP2A, SSBP2, CATSPER2, CCDC30, GOLGA8N, RSRP1, PLEKHH3, ORAI2, ZNF385C, RDH13, NPIPB3, CH17-5A7.1, ZNF117, ODF2L, THBS3, MSH5, MTHFR, SCART1, STAG3L3, TTC3, ZNF471,
BNIPL, ZNF154, ATP9B, MUM1, CLASRP, KLC4, DENND6B, SFXN5, LAIR1, WDR90, SLC2A11, WDR31, KPNA5, HEXD, SSPOP, USP8, MLPH, SLC38A9, ERBB3, FRK, CSPG4P12, ZNF528, CEP126, PKD1P6, CACNB3,
HYKK, STAG3L5P, CA5A, L3MBTL1, ANKZF1, POLM, KDM4B, SPRYD4, ZNF562, NPIPA7, WDR73, TMEM116, MTMR9LP, UVSSA, NISCH, ZNF445, ZNF839, RASA4, RHBDF1, SYTL1, EEF2K, TCF25, TUBGCP6, C15orf40, BCLAF3
